Bilateral Hearing Loss
Rattus norvegicus, Rat Genome Database disease ontology annotations

Partial hearing loss in both ears.

Identifier: DOID:9006380
Parent terms: is a Hearing Loss
Child terms with annotated genes: IVIC syndrome (1); Forney Robinson Pascoe Syndrome (1)
Evidence codes: IEP expression pattern; ISO sequence orthology

Genes annotated directly (6):
- Pou3f4 (POU class 3 homeobox 4): ISO from ClinVar PMID:19671658
- Nefh (neurofilament heavy chain): disease progression, IEP PMID:27457532
- Myo3a (myosin IIIA): ISO PMID:12032315
- Slc26a4 (solute carrier family 26 member 4): ISO PMID:19645628
- Otogl (otogelin-like): ISO from ClinVar PMID:17576681
- Otog (otogelin): ISO from ClinVar PMID:24033266

Further genes annotated to more specific terms (2):
Map3k7, Sall4
